MIR22HG (Homo sapiens): relations recorded in MSigDB transcription factor motif sets

MIR22HG has its expression controlled by ATF2; CBFA2T2; CBFA2T3; CEBPA; CEBPB; E4F1; EGR1; EGR2; EGR3; ESRRA; ETS1; ETS2; GFI1; GTF2A1; GTF2A2; HNF4A; JUN; LEF1; MAF; MAFG; MAZ; MEIS1; MYB; MYOD1; NF1.
MIR22HG has its expression controlled by NFE2; NFE2L1; NFE2L2; NFIL3; NR1H4; NR2F2; NR3C1; PAX2; PAX3; PAX4; PITX2; PPARA; REPIN1; RFX1; RUNX1; RXRA; SMAD1; SMAD4; SP1; SRF; STAT3; STAT5B; TAL1; TCF12; TCF3.
MIR22HG has its expression controlled by TFAP4; TFCP2; ZIC1.